# presynaptic endocytosis (GO:0140238)

Organism: Mus musculus
Source: miEAA, GO Annotations indirect mature

microRNAs (12):
- mmu-miR-124-3p
- mmu-miR-3087-3p
- mmu-miR-3098-5p
- mmu-miR-329-3p
- mmu-miR-3471
- mmu-miR-362-3p
- mmu-miR-466i-3p
- mmu-miR-466q
- mmu-miR-500-3p
- mmu-miR-501-3p
- mmu-miR-543-3p
- mmu-miR-7b-5p
